cell-cell adhesion mediator activity
Rattus norvegicus, Gene Ontology annotations

The binding by a cell-adhesion protein on the cell surface to an extracellular component of a different cell, to mediate adhesion of the cell to another cell.

Identifier: GO:0098632
Synonyms: cell-cell adhesion molecule; protein binding involved in cell-cell adhesion
Parent terms: is a cell adhesion mediator activity
Child terms with annotated genes: protein binding involved in heterotypic cell-cell adhesion (8); cadherin binding involved in cell-cell adhesion (4)
Aspect: molecular function
Evidence codes: IBA biological aspect of ancestor; IEA electronic annotation; ISO sequence orthology; ISS sequence or structural similarity

Genes annotated directly (8):
- Plxnb3 (plexin B3): enables, IEA; ISO
- Clstn3 (calsyntenin 3): enables, ISS; IBA; ISO
- Cldn3 (claudin 3): enables, IBA; IEA; ISO
- Cdh5 (cadherin 5): enables, IEA; ISO
- Cd200l1 (CD200 molecule like 1): enables, IEA; IBA
- Cd200 (Cd200 molecule): enables, IEA; IBA
- Igsf9 (immunoglobulin superfamily, member 9): enables, IEA; ISO
- Cldn19 (claudin 19): enables, IBA; IEA; ISO

Genes annotated directly: enables, IBA; ISO (4):
Esam, Jam3, Lrrc4c, Ninj1

Genes annotated directly: enables, IBA (20):
- Bsg (basigin)
- Cldn6 (claudin 6)
- Clstn1 (calsyntenin 1)
- Clstn2 (calsyntenin 2)
- Cntn1 (contactin 1)
- Cntn2 (contactin 2)
- Cntn4 (contactin 4)
- Cntn5 (contactin 5)
- Dscam (DS cell adhesion molecule)
- Dscaml1 (DS cell adhesion molecule-like 1)
- Emb (embigin)
- Lingo2 (leucine rich repeat and Ig domain containing 2)
- Lrrc4 (leucine rich repeat containing 4)
- Lrrc4b (leucine rich repeat containing 4B)
- Myot (myotilin)
- Nexn (nexilin (F actin binding protein))
- Nfasc (neurofascin)
- Ninj2 (ninjurin 2)
- Nptn (neuroplastin)
- Nrcam (neuronal cell adhesion molecule)

Genes annotated directly: enables, ISO (4):
Ctnnd1, Cd47, Ntng1, Sirpa

Further genes annotated to more specific terms (7):
Cd200r1, Cdh9, Cttn, Epcam, Gldn, Izumo1, Ppp1ca
